Organism: Saccharomyces cerevisiae
Source: TFLink, small-scale evidence

Targets (11):
- AGP1 (amino acid transporter AGP1): chromatin immunoprecipitation array,reverse transcription pcr,tag visualisation by enzyme assay,western blot [Yeastract]; PMID 9891035, 12399584, 26457198, 15343339, 15126393, 16709784 and 2 more
- BAP2 (branched-chain amino acid permease BAP2): chromatin immunoprecipitation array,reverse transcription pcr,tag visualisation by enzyme assay [Yeastract]; PMID 12399584, 26457198, 15343339, 16709784, 11489133, 24170807
- DAL4 (allantoin permease): chromatin immunoprecipitation array,northern blot [Yeastract]; PMID 15343339, 2820939, 24170807
- PTR2 (Ptr2p): chromatin immunoprecipitation array,tag visualisation by enzyme assay [Yeastract]; PMID 12399584, 15343339, 16709784, 11489133, 24170807
- UGA4 (Uga4p): chromatin immunoprecipitation array,chromatin immunoprecipitation assay,northern blot,quantitative reverse transcription pcr,reverse transcription pcr,tag visualisation by enzyme assay [Yeastract]; PMID 8455553, 29058647, 26457198, 15343339, 10713424, 24170807 and 3 more
- DAL2 (allantoicase): chromatin immunoprecipitation array,northern blot [Yeastract]; PMID 15343339, 3915539, 24170807
- UGA2 (succinate-semialdehyde dehydrogenase (NAD(P)(+))): chromatin immunoprecipitation assay,enzymatic study,quantitative reverse transcription pcr [Yeastract]; PMID 22282516, 29058647, 2653828, 24170807
- UGA1 (4-aminobutyrate transaminase): array technology/partial DNA sequence identification by hybridization,chromatin immunoprecipitation array,chromatin immunoprecipitation assay,quantitative reverse transcription pcr,tag visualisation by enzyme assay [Yeastract]; PMID 29058647, 15343339, 22282516, 20385592, 24170807, 7899074
- UGA3 (Uga3p): chromatin immunoprecipitation array,tag visualisation by enzyme assay [Yeastract]; PMID 15343339, 24170807, 7899074
- DAL3 (ureidoglycolate hydrolase): chromatin immunoprecipitation array,northern blot [Yeastract]; PMID 15343339, 3915539, 24170807
- DAL7 (malate synthase DAL7): chromatin immunoprecipitation array,northern blot,reverse transcription pcr,tag visualisation by enzyme assay [Yeastract]; PMID 3915539, 26457198, 1938916, 15343339, 24170807

Transcription factor: DAL81 (Dal81p)
